E2F3 (Homo sapiens): relations recorded in MSigDB transcription factor motif sets

E2F3 has its expression controlled by CRX; DBP; E2F1; E2F4; ELF1; ETS1; ETS2; FOXF2; GABPA; GABPB2; GATA4; GCM1; GTF3A; HIF1A; HNF1A; HSF1; HSF2; IRF1; IRF2; IRF7; KAT2B; MAFG; MAZ; MEF2A; MYB.
E2F3 has its expression controlled by MYC [PMID 10779353]; NFE2; POU2F1; RB1; REL; RELA; REPIN1; RFX1; SP1; SPI1; STAT1; STAT2; TCF3; TFAP2A; TFAP2C; TFDP1; TFDP2; XBP1; YY1.